Set: regulation of apoptotic signaling pathway
Species: Homo sapiens
Database: Harmonizome dataset GO Biological Process Annotations 2023
Description: Any process that modulates the frequency, rate or extent of apoptotic signaling pathway. (Gene Ontology, GO_2001233)
Link: http://amigo.geneontology.org/amigo/term/GO_2001233
Set type: biological process
Association: gene-biological process associations from curated gene annotations
Measurement: association by literature curation

Genes (46):
CTSH ING5 CTSV DAPK2 CX3CL1 CSNK2A1 ETFA GRINA CTSL DAB2IP CTSK NR4A2 TRAF1 NKX3-1 BCL2L12 BDNF FAS CRADD MAPK8IP2 TMBIM6 TMBIM1 CTSS ASAH2 QARS1 BCL2
FAIM2 PTPMT1 TPD52L1 CX3CR1 TNF SGMS1 RPS3 CYLD MAZ RB1 PPIA PYCARD TGFBR1 DEPTOR TRIM39 BCL2L14 IFNB1 TRAF7 CSNK2A2 GATA4 STYXL1
